PD227146
Homo sapiens, Probes & Drugs

Targets (10):
- HPGD (15-hydroxyprostaglandin dehydrogenase): biochemical pActivity 4.55
- KDM4E (lysine demethylase 4E): biochemical pActivity 5.2
- NPSR1 (neuropeptide S receptor 1): biochemical pActivity 4.6
- CYP3A4 (cytochrome P450 family 3 subfamily A member 4): biochemical pActivity 5.2
- IMPA1 (inositol monophosphatase 1): biochemical pActivity 4.65
- RAB9A (RAB9A, member RAS oncogene family): biochemical pActivity 5.35
- CYP1A2 (cytochrome P450 family 1 subfamily A member 2): biochemical pActivity 6.4
- TSHR (thyroid stimulating hormone receptor): biochemical pActivity 4.6
- HSD17B10 (hydroxysteroid 17-beta dehydrogenase 10): biochemical pActivity 5.0
- MAPT (microtubule associated protein tau): biochemical pActivity 5.7
